Gene group: Phosphodiesterases (PDE)
Species: Homo sapiens
Database: HGNC gene groups
Description: A phosphodiesterase (PDE) is any enzyme that breaks a phosphodiester bond. The cyclic nucleotide phosphodiesterases comprise a group of enzymes that degrade the phosphodiester bond in the second messenger molecules cAMP and cGMP. They regulate the localization, duration, and amplitude of cyclic nucleotide signaling within subcellular domains. PDEs are therefore important regulators of signal transduction mediated by these second messenger molecules.
Identifier: HGNC group 681

Members (24):
PDE10A, PDE11A, PDE1A, PDE1B, PDE1C, PDE2A, PDE3A, PDE3B, PDE4A, PDE4B, PDE4C, PDE4D, PDE5A, PDE6A, PDE6B, PDE6C, PDE6D, PDE6G, PDE6H, PDE7A, PDE7B, PDE8A, PDE8B, PDE9A
